Organism: Mus musculus
Source: Enrichr library Allen Brain Atlas 10x scRNA 2021
Set type: marker genes of a cell type
Resource: https://portal.brain-map.org/

Up-regulated or higher (138):
- Wapl (WAPL cohesin release factor)
- Ankrd13c (ankyrin repeat domain 13c)
- Vldlr (very low density lipoprotein receptor)
- Sertm1 (serine rich and transmembrane domain containing 1)
- Vstm2b (V-set and transmembrane domain containing 2B)
- Cbfa2t2 (CBFA2/RUNX1 translocation partner 2)
- Fgd4 (FYVE, RhoGEF and PH domain containing 4)
- Mettl23 (methyltransferase like 23)
- Ralgps2 (Ral GEF with PH domain and SH3 binding motif 2)
- Faah (fatty acid amide hydrolase)
- Gpr85 (G protein-coupled receptor 85)
- Sowaha (sosondowah ankyrin repeat domain family member A)
- Nol6 (nucleolar protein family 6 (RNA-associated))
- Crtc1 (CREB regulated transcription coactivator 1)
- Gal3st3 (galactose-3-O-sulfotransferase 3)
- Mink1 (misshapen-like kinase 1 (zebrafish))
- Carf (calcium response factor)
- Pabpc1 (poly(A) binding protein, cytoplasmic 1)
- Zfp445 (zinc finger protein 445)
- Fam13a (family with sequence similarity 13, member A)
- Bcr (BCR activator of RhoGEF and GTPase)
- Cpd (carboxypeptidase D)
- Gm14399 (predicted gene 14399)
- Elavl1 (ELAV like RNA binding protein 1)
- Kifbp (kinesin family binding protein)
- Mmaa (methylmalonic aciduria (cobalamin deficiency) type A)
- Ptpru (protein tyrosine phosphatase receptor type U)
- Paqr9 (progestin and adipoQ receptor family member IX)
- Gon4l (gon-4 like)
- Ypel5 (yippee like 5)
- Ppp4r4 (protein phosphatase 4, regulatory subunit 4)
- Susd6 (sushi domain containing 6)
- Ksr1 (kinase suppressor of ras 1)
- Itga8 (integrin alpha 8)
- Lrrn2 (leucine rich repeat protein 2, neuronal)
- Map2k6 (mitogen-activated protein kinase kinase 6)
- Fam13c (family with sequence similarity 13, member C)
- Rpl31 (ribosomal protein L31)
- Gm35835 (predicted gene, 35835)
- Stim2 (stromal interaction molecule 2)
- Upf2 (UPF2 regulator of nonsense transcripts homolog (yeast))
- Smarca4 (SWI/SNF related, matrix associated, actin dependent regulator of chromatin, subfamily a, member 4)
- Cep20 (centrosomal protein 20)
- Fxyd2 (FXYD domain-containing ion transport regulator 2)
- Eif4b (eukaryotic translation initiation factor 4B)
- Slc4a7 (solute carrier family 4, sodium bicarbonate cotransporter, member 7)
- Ccdc106 (coiled-coil domain containing 106)
- Snx2 (sorting nexin 2)
- Acvr1 (activin A receptor, type 1)
- Ccdc71l (coiled-coil domain containing 71 like)
- Cpne6 (copine VI)
- Fam120b (family with sequence similarity 120, member B)
- Tmed7 (transmembrane p24 trafficking protein 7)
- Rchy1 (ring finger and CHY zinc finger domain containing 1)
- Sgms1 (sphingomyelin synthase 1)
- Kdm2b (lysine (K)-specific demethylase 2B)
- Ccdc112 (coiled-coil domain containing 112)
- Fam117b (family with sequence similarity 117, member B)
- Rmnd5a (required for meiotic nuclear division 5 homolog A)
- Eef1b2 (eukaryotic translation elongation factor 1 beta 2)
- Zmym1 (zinc finger, MYM domain containing 1)
- Ssr3 (signal sequence receptor, gamma)
- Commd8 (COMM domain containing 8)
- Sh3bp5 (SH3-domain binding protein 5 (BTK-associated))
- Rasa1 (RAS p21 protein activator 1)
- Strap (serine/threonine kinase receptor associated protein)
- Cyfip1 (cytoplasmic FMR1 interacting protein 1)
- Ascc1 (activating signal cointegrator 1 complex subunit 1)
- Ctxn2 (cortexin 2)
- Ttc8 (tetratricopeptide repeat domain 8)
- Ddhd2 (DDHD domain containing 2)
- Zfp207 (zinc finger protein 207)
- D630045J12Rik (RIKEN cDNA D630045J12 gene)
- Icam5 (intercellular adhesion molecule 5, telencephalin)
- Ccdc93 (coiled-coil domain containing 93)
- Kbtbd11 (kelch repeat and BTB (POZ) domain containing 11)
- Tia1 (cytotoxic granule-associated RNA binding protein 1)
- Stard7 (StAR related lipid transfer domain containing 7)
- Ino80dos (INO80 complex subunit D, opposite strand)
- Srsf10 (serine and arginine-rich splicing factor 10)
- Elk1 (ETS transcription factor ELK1)
- Arel1 (apoptosis resistant E3 ubiquitin protein ligase 1)
- Ankrd28 (ankyrin repeat domain 28)
- Ifngr2 (interferon gamma receptor 2)
- Pcm1 (pericentriolar material 1)
- Slc9a1 (solute carrier family 9 (sodium/hydrogen exchanger), member 1)
- Fam8a1 (family with sequence similarity 8, member A1)
- Atosa (atos homolog A)
- Ints6 (integrator complex subunit 6)
- Jazf1 (JAZF zinc finger 1)
- Rab8b (RAB8B, member RAS oncogene family)
- Cdc40 (cell division cycle 40)
- Ehmt1 (euchromatic histone methyltransferase 1)
- Dnal1 (dynein, axonemal, light chain 1)
- Zc3h12b (zinc finger CCCH-type containing 12B)
- Grk3 (G protein-coupled receptor kinase 3)
- Sox11 (SRY (sex determining region Y)-box 11)
- Rpl15 (ribosomal protein L15)
- Wscd2 (WSC domain containing 2)
- Ankrd10 (ankyrin repeat domain 10)
- Secisbp2l (SECIS binding protein 2-like)
- Gpr27 (G protein-coupled receptor 27)
- Zfp950 (zinc finger protein 950)
- Gm10754 (predicted gene 10754)
- Rhot1 (ras homolog family member T1)
- Shoc2 (Shoc2, leucine rich repeat scaffold protein)
- Ar (androgen receptor)
- Mdga1 (MAM domain containing glycosylphosphatidylinositol anchor 1)
- Ptpro (protein tyrosine phosphatase receptor type O)
- Kctd4 (potassium channel tetramerisation domain containing 4)
- Asphd2 (aspartate beta-hydroxylase domain containing 2)
- Dcakd (dephospho-CoA kinase domain containing)
- Fam171a1 (family with sequence similarity 171, member A1)
- Mindy3 (MINDY lysine 48 deubiquitinase 3)
- Arhgef28 (Rho guanine nucleotide exchange factor 28)
- Nexmif (neurite extension and migration factor)
- Smim15 (small integral membrane protein 15)
- Cep85l (centrosomal protein 85-like)
- Mlec (malectin)
- Itga4 (integrin alpha 4)
- Mmd2 (monocyte to macrophage differentiation-associated 2)
- Phc2 (polyhomeotic 2)
- Mtfp1 (mitochondrial fission process 1)
- Dcun1d1 (defective in cullin neddylation 1 domain containing 1)
- Lin7c (lin-7 homolog C, crumbs cell polarity complex component)
- Doc2b (double C2, beta)
- Bicra (BRD4 interacting chromatin remodeling complex associated protein)
- Zc3h6 (zinc finger CCCH type containing 6)
- Sipa1l3 (signal-induced proliferation-associated 1 like 3)
- Rps15a (ribosomal protein S15A)
- Zfp704 (zinc finger protein 704)
- Rps6kb1 (ribosomal protein S6 kinase B1)
- Eif3e (eukaryotic translation initiation factor 3, subunit E)
- Rcor3 (REST corepressor 3)
- Abhd17c (abhydrolase domain containing 17C)
- Skap2 (src family associated phosphoprotein 2)
- Kpna4 (karyopherin subunit alpha 4)
- Vps26b (VPS26 retromer complex component B)

Down-regulated or lower (7):
Chrm3 Dpp10 Dscam Gabrg3 Ncald Rph3a Thrb

Gene list: Mouse 283 CA1
